Organism: Homo sapiens
Source: KEA3, STRING.bind library
Content: physical partners from STRING

Interacting proteins (11):
- IFT38 (intraflagellar transport 38)
- NUP188 (nucleoporin 188)
- IFT88 (intraflagellar transport 88)
- PSMD1 (proteasome 26S subunit, non-ATPase 1)
- SMYD2 (SET and MYND domain containing 2)
- CPSF1 (cleavage and polyadenylation specific factor 1)
- MAK (male germ cell associated kinase)
- KATNIP (katanin interacting protein)
- TP53 (tumor protein p53)
- PPP2CB (protein phosphatase 2 catalytic subunit beta)
- IFT172 (intraflagellar transport 172)

Kinase: ICK (ciliogenesis associated kinase 1)
